# POU5F1

Organism: Homo sapiens
Source: Harmonizome dataset JASPAR Predicted Human Transcription Factor Targets 2025
Set type: transcription factor
Association: target gene-transcription factor associations predicted using known transcription factor binding site motifs
Measurement: association by computational motif search

POU class 5 homeobox 1. This gene encodes a transcription factor containing a POU homeodomain that plays a key role in embryonic development and stem cell pluripotency. Aberrant expression of this gene in adult tissues is associated with tumorigenesis. This gene can participate in a translocation with the Ewing's sarcoma gene on chromosome 21, which also leads to tumor formation. Alternative splicing, as well as usage of alternative AUG and non-AUG translation initiation codons, results in multiple isoforms. One of the AUG start codons is polymorphic in human populations. Related pseudogenes have been identified on chromosomes 1, 3, 8, 10, and 12. [provided by RefSeq, Oct 2013] (NCBI Entrez Gene Database, 5460)

Genes (2499):
TUBGCP2, H3C7, H4C15, H2BC4, TFDP1, AKR1C1, CTSC, ZIM3, OR5B12, SPEF1, RGS1, OR4C3, OR13A1, PRL, OR1L6, CHGA, PCDHA13, KRTAP20-2, OR4P4, DNTT, LINC02762, SUN1, OR52B4, PCDHB16, P2RY14,
BTN3A3, ADGRL4, MXRA8, COL3A1, FAM177B, OR4C6, OR4C45, NSRP1, SPINT4, TNFSF13B, STOML3, H2AC11, EGLN2, MSR1, BCL11B, FAM135A, NXPE2, OR5T2, FTO, HSD17B6, CHRNA9, PRR20E, KLHDC8A, SH3BGRL, RBMS3,
POM121L12, WFDC11, TAS2R30, OR4C15, RANBP3L, DLC1, TRMT9B, UBQLNL, FPGT-TNNI3K, EYA1, XKR3, SERPINE3, SLC38A1, SLC15A5, OR14L1, CYP3A7-CYP3A51P, KRTAP13-4, IDS, PAX5, GLMN, GJA9, C3AR1, RNLS, HLA-DQB2, SCARA5,
CCDC18, CYP2B6, EPYC, ANTXR2, IFNA8, OR2M3, OR5M1, TMPRSS4, IL2, CFH, PRDX5, OR4F17, SUCNR1, CDH19, OR5M11, AGR2, OR51L1, PNKD, TSPO2, ASMT, ARHGEF26, H2AC4, INSL4, RBM44, IFI16,
BPIFB4, CAPNS2, OAS1, FAAH2, ATAT1, DNAAF4, BUB1B-PAK6, IL15, TRPC1, FBN2, KRTAP11-1, NOX3, SPOCK1, SERTM2, CDH13, SCAF1, PSMA7, ARHGAP11B, ARHGAP11A-SCG5, NIPSNAP3B, SCN8A, PRPSAP2, KCNF1, TRHDE, ABCA9,
MSANTD3-TMEFF1, PPP1R9B, MYADML2, ZNF317, ADGRL2, RNF146, SMIM23, RSL24D1, TBC1D3I, BMP2, OR8G1, CRYGS, HDGF, PSMB6, CSF2RA, TAAR6, TMEM204, NDUFA5, AFTPH, CCDC54, STARD5, BRINP2, MRAS, TRIM26, POLR1B,
PRH2, CREB3L2, OR11L1, SOD3, EVI2B, VWA2, OR4M2B, TRPS1, PCDHA6, ANKS4B, VAPB, MMACHC, FAM184A, VEGFD, DYNAP, STARD3NL, POLR1E, GLIS3, SPCS1, FOXB1, INSIG2, OR4Q3, CMKLR2, SLF1, SHOC2,
SNX31, LINC02268, MRLN, SPDYE8, DTNA, RBM33-DT, CTAGE8, MRPL47, NDUFB5, LYRM9, VCPKMT, TTR, OR6C6, FAM25G, RAB33B, VN1R1, IL33, COX7A2L, FGF13, AIG1, ZNF143, THSD1, SPINK1, GYPE, SEPSECS,
HSD17B4, CDC16, NUP133, DYTN, MSRB2, CPSF6, AXDND1, PROX2, IBSP, CDK16, PAQR4, HIPK1, RPL23, SGCG, UBN1, CYP4Z1, PLCL2, RBL1, KRTAP22-2, SDCBP, PXDNL, ADNP2, PRPS1L1, NOTO, MYRIP,
OR5M10, COA6, ATAD5, ARHGAP42, IGFN1, ARMCX5, SLAMF7, DUT, EID1, INPP4A, POF1B, ZNF532, CMTM8, PPT1, OR2T2, CTSV, UBR3, SEC11C, OR5AC2, ZFAND6, GNAO1, NUTM2G, RTN4IP1, PCDHGA10, RNF212B,
KRTAP6-1, SMIM19, LILRB1, APLP2, SMAP2, SLC9A4, OR8G3, OR5AP2, NXF2B, EHF, USP26, TFAP2B, OR12D2, STK31, OR8U1, RAB40AL, MRPL33, PMCH, VIPR1, VN1R4, TJAP1, NSG1, TIMD4, TLR4, POU1F1,
RAB21, SERPINA9, LRRC4C, DNAI2, FYRD1, KLF7, TANK, DSPP, TMEM212, OR4C11, PLEKHS1, PCDHB5, NPIPA5, ZBED2, RBM7, CAMK2B, NME9, CEPT1, HJV, OR13F1, RORA, GLT6D1, DMD, MMP12, FGF12,
ADA2, SRGN, RBM11, KIFAP3, EPCIP, GPR87, CABLES1, FXR1, CD1E, JAM3, TXNL4A, ABHD12B, ADAM20, PALS2, OR5AL1, SLC2A12, MS4A3, TEX19, ZFP42, SCYGR4, PLXNA4, UBAP1L, ARID1B, ADAMDEC1, ST6GALNAC5,
CLEC2A, ZDHHC2, NAPEPLD, MAGEA8, IGFL2, LY9, FLAD1, LYZ, SULT1E1, ZNF678, ZNF83, CREB5, MYL1, OR5D14, ACE2, TRIQK, PTPRU, CLDN20, TBCEL, KRTAP20-1, ERLN, MRGPRX4, OR4K14, FAM177A1, CD163,
NCKAP5, GNB5, OR4K5, HERC6, FAM186A, DAOA, OR5K4, TRIM59, KIF20B, OR10J1, MPZ, CD207, PREX2, OR1C1, RIC1, ERBIN, SNTN, PELI2, DEFB107B, SPMIP7, TTC1, LYRM7, TMEM248, LRRC66, NXPE4,
CPE, METTL9, UGT2A2, MMP8, CELA1, KLRC2, NR3C1, AKR1D1, CCDC163, FUT4, PIWIL4, CGN, FRMD7, PYDC5, LCE7A, OR2M2, OTOL1, SMARCA2, LCT, KLRB1, DCUN1D1, KCNK2, EPC1, MS4A15, SCN2A,
GTF2H3, EIF2B1, CD200R1, SLC38A3, TFF3, FASLG, TEX22, EFCAB13, RAMP2, OR7A17, LRIT3, KLHDC1, KIF14, TRPC6, H2AL3, GGACT, HTN1, PCDHB14, LHFPL7, LRRC52, PCDHA2, TPSB2, MREG, TYW2, HECTD2,
DCLRE1B, KCNE2, OR1G1, MC4R, PGCKA1, TSGA13, TMED7-TICAM2, STRADB, KCNJ1, CLRN3, ANKRD37, INSYN2B, PCDHGB6, KCNH8, SERF1A, SERF1B, KRTAP13-3, ALG14, OR6N1, GOLGA8B, DEFB118, LRRC37A3, OR2C3, TGFBR3, MAGEB18,
DSG3, FAM47B, ZNF197, B3GNT2, OR2A12, OTUD6A, KCNMB3, KRTAP3-3, SLITRK6, PCDHA7, EPRS1, LY6S-AS1, NPIPB7, ATP5PB, ARHGEF7, MIER3, AKR1B10, CRISP2, ATXN7L1, TPD52, COL5A2, FRA10AC1, TRAPPC13, SHLD3, OR13C8,
MAGEB16, LDHD, MYOT, FOXG1, AADAC, HSD17B13, RNF133, KIR3DL3, MEF2C, C1D, PLPP6, EVI5, SMG8, MNAT1, ZBTB3, PPP3R1, HNF1A, CD1B, BNIP2, SPACA5B, MIA3, ZNF761, ST3GAL4, TRMT112, PRRC2A,
MT1X, NSMCE2, WASHC5, TBC1D22A, SPDL1, C5AR1, OR2I1, UBE2QL1, LARP4, NLGN4X, E2F3, LRRD1, GABPA, CSRNP3, PMS2, AIMP2, NMUR2, KPNA2, ASB4, CLRN1, EVA1A, KIAA0408, FERRY3, GADD45G, TAS2R8,
SLC17A3, RGS21, TOP1, P2RY8, TCEAL6, DNASE2B, PRKAB1, ZNF22, YAE1, KRTAP5-10, UBE2NL, RUBCN, PEX39, DTX4, GRPR, CD1C, IL4, GRK7, SPACA3, OR10A6, KCNJ6, IL36G, POU2AF2, WNT16, GPM6A,
HLA-DPA1, MS4A2, KHDRBS2, MED12, PRRX1, TBC1D19, OR1J1, PCDHB1, XIRP2, CYP4A22, LDB2, KRT222, PPP1R9A, FAM110A, ARHGAP26, ACKR4, CASP1, RDM1, TMEM52B, COBLL1, MTRFR, TMSB15C, TMEM202, PLEKHM2, PI4KB,
SPAG11A, DNAH5, TXNRD1, TSLIG3A, BBX, CDC42EP3, ASCL3, TESPA1, SLC7A2, CLCA4, YY2, OR2H1, APELA, ZC3H8, LIPH, COL4A2, H2BC21, H2AC20, OR5L1, DOK4, RCAN1, PDE4D, ALG2, SEC61B, CCDC125,
CLEC7A, MRPL30, HSF2, PSEN2, NEUROD6, SCML4, SLCO1C1, SLC6A2, BPIFB2, ANKEF1, SLC4A4, DCC, ZNF225, ETS1, PARP8, PPP1R2B, VN1R5, RPS4Y2, DEFB129, LCN12, C1QTNF7, FGFBP2, H3C13, TSSK2, IGSF23,
ZNG1E, BPI, LY6E, SMIM18, OR51V1, CCT4, COMMD1, NOC3L, COL6A5, MYT1L, KIAA2012, CAMK1G, AFF1, GARIN2, DOC2A, CD36, LALBA, VWA5B2, MRNIP, ST20-MTHFS, GPRC5D, TIGAR, WWC2, PTRH2, HEPN1,
VWC2L, MOV10, LRRC69, ZBED8, MPEG1, NSG2, PIGT, ITGB5, BMX, LRRC72, ZKSCAN1, MEIOB, OR4K15, PDE6H, KCTD18, NREP, NDST4, CCDC141, ERVFRD-1, SERPINB10, CASP5, LIPI, GNPDA2, SPATA31F3, KRT28,
TMPRSS2, OR14A16, RHOF, GFI1B, GPX8, TSHB, LNX1, ING1, COX7B2, BAAT, GPD1L, IPCEF1, CYSLTR2, INTS6L, SERPINF1, WDR88, WDPCP, PLPPR2, HNRNPA1L3, GPR15, ANKRD20A1, AGTR1, RPLP1, OR8K5, UGT2A1,
CARD6, UBAP2L, BANF2, C4BPA, NXPE3, CYLC2, PCDHGB1, NDRG1, CACHD1, PRRG4, QPCT, LMNTD1, TFAP2D, NOD2, PTMS, VSIG1, CLDN12, SLCO2B1, OR6C76, HDAC2, SPICP3, NT5C1B-RDH14, CFAP74, DUT-AS1, HLA-DRB3,
BNIP1, MAGEB1, OOSP2, OR14J1, LMO3, NUBPL, C1QBP, ANKRD55, DDHD2, ZNF705A, PTN, RPAP3, PLRG1, PCDHGB7, STK35, CUBN, TNIP3, XPO7, TPH1, IFNA1, IFNW1, SCARB2, P2RY2, MICAL1, COL19A1,
AICDA, OR1J4, CLEC4G, IL17F, LYRM1, HTR3B, NDNF, PKD2L2, CLDN10, PMEL, DDX18, CENPVL1, SLAMF6, ODF4, NIPAL1, PCDHGB4, OR6C3, LPL, TRIM77, LOC102724023, TRIM42, MC3R, OPRM1, IFNG, MED13,
ARMCX5-GPRASP2, S1PR1, ZNF212, H3-3A, SLC4A5, PLEKHG1, OR5M8, GSG1, KRTAP6-2, MAGEA12, CSAG1, OR8J1, TRMU, SLC16A4, OR6C68, MUC15, GNG11, KRT12, PYDC2, COMMD2, OR2T8, KRTAP20-4, TBK1, EQTN, OR5M9,
JCAD, L3MBTL3, CNGA2, MBD3L5, TAF5, TM2D3, GSX2, NRN1, TAAR8, BARD1, RAB14, CSTL1, CDY2A, PTPRB, HLA-DOB, GPRC6A, CRNN, NCOA7, ACOD1, ADD3, SP2, RPAP2, ALDH6A1, CFAP300, IRF1,
FMO4, INTS10, SLC26A3, KIR2DS2, KIR3DL1, MPHOSPH9, IL36RN, NPIPB13, JMY, DMGDH, TMOD4, PRKG1, MAP3K19, SYNPO2, CALB1, SYT12, ADGRF5, SMC4, OR4N4, OR4N4C, KRTAP9-1, DMAP1, HPCAL1, UPF3A, OR51B2,
ARID5B, CEP164, NEUROD2, OLFML1, SMCO3, OPN3, CYLC1, OR11H6, TM4SF1, SLFN12, TNXB, MAPRE2, SLCO1B1, NEB, GMNN, CXCL11, LINC02854, HNRNPA1L2, PRDM9, IGBP1, IER5, MROH9, TCEAL7, OTX2, DNAJC5B,
ATP6V1G3, PCDHB8, EIF2S3B, CFC1, KCNN2, GLYATL2, ZNF560, GUCA1C, SPATA21, CCND1, DUSP28, PCNP, SAGE1, IGIP, ABT1, HCCS, PDZD9, NRAS, POLR1H, ZNF233, MAVS, LPXN, ANGPTL7, PLET1, STX3,
OR10A4, KRTAP2-2, GUCY2F, TMPRSS11A, OR56B1, PADI3, HPR, EXOC1, OR10G4, MINDY4B, CFAP73, ADAM15, SCARA3, CD300LD, SELENOP, GJA1, KRTAP19-5, DDI2, OR2T1, UBN2, RTL1, CSNK2A3, TBC1D22B, CAVIN2, GPR34,
APBB2, OR56B2, RABGAP1L, HMSD, SMARCA5, GBP7, OR2W1, AKNA, SMARCAL1, FUT5, MSI2, OR12D1, GLYAT, RAB3GAP1, CDRT4, CLASRP, ATP6V0A1, OR5K2, ZNF585A, MOBP, PCDHGB3, SPMIP11, DUSP12, SPG11, PHF8,
CRIPTO3, SMYD5, SCAND3, IL37, SDR42E2, STAP1, PTX3, SPATA9, PRCP, CDCA4, ATF6, NNAT, CDC42SE1, PSMA3, TAF1A, DPYSL5, RIMKLB, KCNU1, ARHGEF33, TMPRSS7, SLTM, FAM13B, LRTM3, KMO, SMIM39,
CACNA1C, OR13C4, GIMAP6, SCIN, USP20, OR2T5, MAP1LC3C, RPA3, TCP11X2, MMAB, PCDHGC3, GUCA1B, OAZ3, OR8H1, ZNF292, SLCO1B3-SLCO1B7, UGT3A1, CNOT6, FAM228A, RAB3C, AWAT1, OR8S1, DMRTA1, PWWP3B, ZCRB1,
FAM111A, OR1N2, P4HTM, TRPA1, COPS2, GTF2H2C, OR8H2, TACR2, MAP2K5-DT, P2RY10, TCEAL1, PLA2G2A, HECA, MYOM1, PLEKHA3, MOGAT2, SLC9A7, MYCT1, NKAP, PCDHGA6, MNS1, TEK, BDH1, BLK, MXD1,
RPS3, WFDC10A, UGT2A3, FAT1, PPP1R10, DYNLT5, IFIT3, IFRD1, COX7A2, RCOR3, COLEC10, EIF2S3, TASL, OR2L2, TMLHE, CALHM5, SREK1, OR5P3, PMF1-BGLAP, MAGED1, TMPRSS11F, CORO7-PAM16, RPP14, HTD2, UAP1,
PPP2CB, JPT1, SLC5A4, BHLHE41, ETFDH, ZNF222, MLLT10, LEMD1, MMP10, OR51A4, KRTAP27-1, PLA1A, INO80B, NT5C3A, TAGLN3, SMPX, ZNF484, ZCCHC13, KRTAP4-6, GNL3, BTN3A2, TAS2R20, CD48, TAF11L14, ATP6AP2,
SOCS6, SLC40A1, ZBTB33, OR51B6, BCL11A, GOLGA7, FOXD4L1, PCDH9, ABCB1, SYT1, KRTAP8-1, IKZF3, OCM2, PRKD2, PAFAH1B1, HSPB8, SSU72L6, RSPH4A, TTC5, ZNF521, NIFK, STK17A, ACTR2, POLR3G, LRRC2,
THAP9, CD180, EEF1A1, KIRREL3, PIN4, MTERF1, FOXR2, STON1-GTF2A1L, CAVIN4, COL28A1, OR10J5, NOSTRIN, CYP7A1, CREB3L1, F3, PDPK1, OR10G8, VCF2, DGKH, MS4A6E, DEFB131B, COIL, OMD, FAM110B, RIBC1,
GRM3, CARHSP1, OR51M1, C8B, HIGD1C, TRIM51G, NLRP4, AASDH, CDC73, PDE4DIP, USP30, USP53, GNRH1, ADGRB2, MRPS17, ARF6, ZFP14, OR1D2, ZBBX, OR51A2, CDHR3, LPP, MT1HL1, HAUS1, CD163L1,
ATP5F1A, MDFI, SPTA1, ADGRG7, APOBEC3A_B, NOTCH2, HTN3, CAPN14, NPIPB12, LGALS12, RHOT1, VRTN, ABCD4, TEX101, CLSTN3, CLDN17, DCAF10, CEP83, BRMS1L, TRAPPC8, PKD1L1, PCNX4, UBE2D2, UBE2A, LRRN3,
ACSS3, CLDN2, KCNAB1, ZNF671, OR2T3, BRSK1, TTC9, HIVEP3, RAP1A, KAT5, HOMER2, TRIP4, PCLAF, FSD2, ARL4A, AREG, OR10J4, UGT2B15, ADH7, GPC5, OR2T33, ZNF391, SLCO1B3, AP4S1, MAGEB10,
RHOH, ARSL, PRPF38B, TRIM2, OR6C70, KIR3DL2, TMEM120B, PRR27, BMPR1A, HUWE1, REPIN1, AMER2, KRTAP22-1, MGAT4C, TMEM63B, HTR2B, FRMPD2, LCE2D, TTLL1, EHD3, OR5J2, NTS, SND1, GLO1, ANKUB1,
HSFX4, PTH2R, CTRC, KLHL20, UGT1A10, TAAR2, MRAP2, KLRF1, AQR, OR2B8, TMEM126A, CHD8, STC1, OVCH1, LRCH4, MACIR, DENND4C, LGR4, MEF2A, IL1B, KRT33A, CDH18, NDP, FRMPD4, STX7,
CD69, HADHB, NME7, BLZF1, DNASE1L3, ARHGEF38, SERPINB6, SCNN1D, DTWD1, FAM227B, IFITM2, PPP1R42, CYP1A2, ADAMTS19, ERGIC1, POLM, MLF1, RPL14, TMCC2, SPMIP8, MRPL10, LRRC46, NDE1, CXCR2, MARF1,
PLAT, ZBTB1, CDK8, DLK1, WTAP, GJC3, OR4D2, GABRG1, MPP2, NPPC, PRIM1, MRAP, SPRR2D, LGALS9C, UPK3A, RBMX2, ZFHX3, BABAM1, CDX4, RGMB, SFTPA2, ATP5PO, OR4C12, STS, OR51I1,
LITAF, KDM1A, CPAMD8, TEX46, APPBP2, OR2Z1, H3-3B, HHIPL2, PM20D1, POLH, FABP12, VN1R2, COMMD10, KANSL2, ZNF445, CD101, RBM33, LDHC, OR2G6, OR5D3, TDRD7, ALG6, SRSF5, CATSPERB, OR52K1,
GON4L, SECISBP2L, GLYATL1, CARD16, BEST3, KCMF1, TRPM3, CLCN3, QRSL1, PDE6C, AMY2B, OSTN, TYMS, EGR2, KCNT2, LASP1, NEK1, TAS2R5, HPX, MRPS18A, OR14K1, SMIM9, TLR3, PCDHGA5, ZKSCAN2,
PRNP, MUSTN1, DEFB4B, PARL, SLC10A4, NR1H3, SUMO4, KRT7, SLC10A5, CRISP1, KRT26, RIMOC1, FAM86B2, MOB4, TOPBP1, GEN1, DEFB106B, MUC7, ZNF69, RANBP10, PI16, RETREG2, MAT2B, CADM1, DCSTAMP,
PRODH, REXO2, TMEM178A, RBCK1, TRPM1, H2BC11, ZNF839, CDADC1, B4GALT3, EPB41L1, ZNF138, PIF1, NAA16, NPSR1, RAB10, ZNF92, ZNF430, RBM4B, CDKL2, OR2L13, HLA-DRB1, TMEM244, YTHDC2, APOBEC1, NSUN7,
FOXP1, PIK3R2, ZNF729, KASH5, GADD45A, MAPT, CCDC107, SERPINA3, ZFP64, OR56B4, ARGFX, AKAP14, CATSPERG, OR11A1, SPRR2E, DEUP1, ZNF738, ZNF699, REL, GKAP1, DEFB127, HAS2, CDA, OR2A25, SPRR2B,
PTPN22, MT1F, NEDD4L, SAYSD1, TRIM64C, DPPA3, POC5, TNPO1, RFC5, GPNMB, MAP2K5, TBC1D8B, SLC16A5, PFKFB1, H2AZ1, NCAM1, SGTB, LNC-LBCS, LSM6, SLC31A1, DRD2, GRM5, NPIPB6, MORC1, TCF12,
ZNF883, RNF43, UGT2B7, ZC3HAV1, MUS81, LOXL1, EEPD1, SMAD1, TTYH3, USPL1, ZNF852, CER1, CEP41, MMP26, RAET1E, UTP23, CYTH2, WDR82, CABLES2, CDC20B, CIAO3, TAS2R19, HMGN5, NDEL1, RBPJL,
MUC20, GOLGA1, TAF1C, FKBPL, FSBP, ZNF608, SYNGAP1, HMGB3, MDN1, GUF1, SZT2, MED8, CLEC19A, CRBN, H3-7, CDK19, BPIFA2, UBE2T, UBLCP1, OR4Q2, PCDHGA3, ARL17B, PLEKHG2, LGSN, IL11RA,
LRFN2, DDX11, DEFB130B, ARSH, RPE, CLNK, WNT2, SPATA16, CLEC1B, RHAG, NDST3, QPRT, STAT4, PHF19, BANP, SETD1B, MITD1, KLRF2, WASHC4, MINDY2, SFRP4, TMPPE, GLB1, MCMBP, SEC23IP,
FAM181A, AKR1C2, IFIT5, REXO4, JAKMIP2, LYG1, INHBE, PTTG2, RND3, NOB1, SLC38A2, OR11H2, DNAJC25, FAM81B, DNAJC25-GNG10, VLDLR, IARS1, PCTP, ABCG2, ADGRB3, NUDT6, ADO, CUL4B, CYP26C1, DCP2,
LRRC17, TOMM7, ARB2A, MARVELD2, TFB2M, CNST, SPDYE5, SPDYE21, KNG1, SH3BGRL2, FBLN5, OR8H3, NCF1, WSB1, SPIC, ITGA8, IFI44, SHLD2, MEOX2, CYB5B, GNPDA1, TTC39A, CRYBG1, KRTAP21-2, ACTR10,
SP140L, GPR143, KRT15, SP100, ANKRD18A, CDC37L1, COPS8, ADAT2, CD2, LYZL2, PJA2, NT5C1A, SERPINI2, CLEC16A, DIRAS3, TCHH, IRF2-DT, PLBD1, TRNT1, IL5RA, LIPM, TBC1D31, TFB1M, CAPNS1, ZBTB10,
FAM8A1, PPP1CB, ZNF85, LPAR4, EBLN1, TMEM109, SYTL5, F9, ZNF613, ALPK2, CDK1, DYDC2, BNIP3L, LGALS9, LUM, WWTR1, HIVEP1, CCDC43, GK5, STAT1, STATH, CIMIP2C, PCDHA11, OLFML3, NOX1,
CTAGE15, EBF1, PAQR3, SESN1, DUSP14, CEP57L1, UBE3C, LMBRD1, FBXL22, FUT9, HYCC2, HBS1L, FOXP3, MS4A18, FGL1, CT45A8, OVGP1, BEX3, CENPS-CORT, MYSM1, CSNK2A2IP, LDLRAD3, MED6, CLEC4D, ZNF366,
RASGEF1A, RRM2, FLYWCH1, TBC1D3K, TBC1D3E, KIF1C-AS1, DERL1, IDI2, AHCY, DNAH6, NKTR, GMEB1, IL12RB2, CT47C1, TAC1, OR6C75, RHNO1, ATMIN, ENPP3, SLC41A3, PSMB9, HDAC3, RELL2, CALM1, FCRL1,
COPS3, XPC, OR7G3, ASCL4, PLS3, DESI2, ABCC10, TLCD4, KCTD17, APOD, GYPC, MTMR11, ZNF681, SLC25A2, SINHCAF, PPP4R3B, TBC1D3G, MBD3L2, PTPRC, ACTN2, OR4M1, LCN1, TGFBR2, RNF220, GSTO1,
SPIN4, MTURN, EXT2, OR8K3, ICOS, ABCB8, LCE1F, UBFD1, SHCBP1, EARS2, CCND2, ETAA1, LAMP5, DNAH12, LDLRAD4, KCNH7, HEPACAM2, NELL2, CD4, TBP, AGK, CHMP5, ADCY10, CASD1, COPS5,
ANKRD6, ERICH2, PATE2, PPP1R36, NDUFB3, BRS3, UTP20, ZNF221, CYBRD1, MAGEC1, IMPG2, UTP4, MRPS11, GOLGA6D, GOLGA6C, GOLGA6B, MRPL46, CMTM6, SH3TC2, KIT, CKAP2, ROBO3, ENPP7, TRIM68, OPN5,
F8, FAM234B, CALHM6, SERPINB7, PTGES2, ZNF730, CFAP221, GABRG3, SLC22A5, LANCL2, FGF7, RBBP9, OAS3, TFEC, CMKLR1, IFNA14, IL26, DEFA4, FSHR, INTS8, UTRN, TMEM236, HOXA6, PTPRZ1, METTL21C,
TP53RK, CHST7, OR5I1, NTM, HDGFL1, UBE2D4, URGCP, KRT85, SLC44A2, NECAP1, ANKS3, CCDC61, ECSCR, SRFBP1, ZDHHC21, ITLN2, FLG2, LOXL2, HOXB1, CHL1, TARS1, GLRA3, IDO1, FRMD4B, PLPPR3,
FGD3, CKLF, TK2, CKLF-CMTM1, TUBB6, PLCH2, P2RY12, RASSF3, PHF24, EMB, NSFL1C, SEMA3G, CFAP100, TAAR1, MECR, PSMD10, ZNF548, ISX, ATG4A, WDR36, COG8, OR10G2, B3GALNT2, RPL34, ORMDL3,
DIRAS2, TLR7, SAMSN1, BASP1, PPAN-P2RY11, IPO11, GDF5, WDR41, MAGEA2B, SP8, RAB2A, ST6GALNAC3, XRN2, TXNRD3, TDP1, PCF11, PACRGL, MMP7, PTK2, ICE1, TTPAL, CRHBP, CTNNA1, ACSM3, ATP6V0B,
NUSAP1, BTBD10, TBX19, ZNF397, ANXA13, SSUH2, PCM1, VCF1, NECTIN3, ARL6IP5, GOSR1, AMHR2, RXYLT1, MUSK, RAB18, IL12B, MS4A4E, NEK2, TSACC, OR1L1, TMIGD3, SUN3, CDC42SE2, ANXA5, KCTD6,
ATOH1, PRKAB2, FGD2, PLEKHA5, OR5B2, KIF21A, SPTLC3, RGS20, FCRLB, FGA, RRH, CMC2, RXFP3, ACMSD, TMEM35A, FOXN3, CCDC70, TRIM51, SUMF2, RIMBP2, GDF10, GTF2I, IL25, NAALAD2, GBP6,
RTL9, EPG5, OR2L3, AQP9, BAG3, NUTM2D, NUTM2B, NUTM2A, CHD3, ZNF18, ABCC12, STAT2, SERPINB2, AGGF1, CASS4, LPO, FREM1, DDX42, NFILZ, NUFIP1, GPALPP1, SMR3A, UBIAD1, POT1, DNAJB6,
SAXO6, LMO2, KRT25, PCDHB4, ZIC3, SLC45A2, RPGRIP1, DAB2, AAR2, CYP7B1, ZKSCAN3, MAP10, ARHGEF2, TTLL13, MRPL15, CHGB, RBM27, SPINK6, SLC35A1, TEX12, ZFX, SLC9C1, TFAP4, KRT1, CSTA,
DPY19L4, TAF7L, UBQLN2, ABCA10, DNAJB4, TGM4, SENP8, OR1A1, ZCCHC9, CLEC12A, PCDHA3, CHTOP, CPAP, DEFB132, OR2V2, HFE, LGALS16, CYP3A5, SFI1, KIR2DS4, MAGED2, SLC25A46, STMN2, TCEANC, TAAR9,
CENPQ, SLC22A9, GNG10, UNC13C, GPHN, MMUT, TMEM94, PLOD1, PLXNA3, RYBP, LRTOMT, IL31RA, CAPRIN2, CEMIP2, LRRC51, ARMH2, SLC47A1, PTPN4, OR2L8, PHLDB2, S100A12, LDLR, HNRNPK, OR4B1, SMPDL3A,
HHLA2, COQ7, TINCR, RSPH14, ELP3, GDI2, CCL4L2, ASAH2, GPR17, CT83, BSPRY, CCL4, RAB9B, CD5, PLEKHO1, LIPJ, CCDC13, OR51E1, NBDY, OBI1, NTMT2, CRTAP, HCAR3, GALNT3, DCPS,
CD53, OR5D13, TMEM51, RNF141, LPA, TGFB2, CASP4, RALYL, YTHDF3, IFTAP, MPHOSPH10, MKRN3, SSX5, MCEE, PIWIL3, RIGI, MAPK6, AASDHPPT, METTL4, NDC80, IL17C, GTF2IRD2B, LSM12, OR5T1, ADIPOQ,
TMEM255A, ARMCX3, CHRNA10, POFUT3, DOP1A, WFDC1, TRAF3IP2, COA3, UGT2B4, TRMT61B, ANO5, TINAG, TMC5, OR6B1, GPHB5, MYH6, UGT2B28, ASB2, OR10Z1, FAF2, JCHAIN, GSTK1, PPP2R2B, SPACA5, MOV10L1,
VSTM5, ACTR3, CYP11B1, GGT5, CGREF1, NANOGNB, ALG13, PP2D1, ITGA9, FATE1, AGPAT5, ALDH1A2, STX8, CFAP52, SLC25A38, CLVS2, ARG2, VNN2, CYP8B1, USP33, DBF4B, OR52J3, OR2T12, LIPK, REXO1,
SLC24A5, IFT38, OR8G5, FBXW10B, SMIM30, ZNF451, CATSPER2, SPDYA, SEC24C, XCL1, PDZD7, OR6C65, CALY, TXN2, LCA5L, LMBR1, PAPOLA, CXCL13, GRXCR2, CD40LG, FAIM2, SDHC, SCN2B, PMPCB, TSR2,
KIF9, KLHL6, MYH14, TREM2, ERCC6, AP3M1, DUSP22, SCN10A, GCM1, PRKAG3, KIR2DL4, CRIPT, FBXL7, HS6ST2, DEFB105B, OR4F6, MYH13, IL31, AKR1E2, FAM171B, FAM216A, PPP1R26, SAP30BP, CPB1, HMGCR,
MRPL36, RECQL5, VGLL2, DLGAP3, LRIF1, RIC3, GJD3, OR1S2, TAS2R4, GOLPH3L, GNG2, DCAF17, CDC42, OR52D1, PPM1N, NEK5, MARCKS, BFSP2, TRPV1, SLPI, OR10K2, ZNF530, PRKDC, ST8SIA1, MCM4,
GARS1, SLC16A1, PDE7B, OR10G9, CENPW, OTULINL, PRAMEF14, MYF5, STOML2, ST3GAL3, RUSF1, PRAMEF13, OR5B17, OR2AP1, COQ2, TXNDC8, SLC25A15, SSU72L3, SSU72L5, PRKACB, CHIC1, CDH12, ANKFY1, ZC3H12B, SPTLC1,
ZC4H2, PKN1, ZSCAN23, NUDT9, MSANTD5, SRSF12, ZNF541, VTA1, HLA-B, MTRF1L, SAP30, ERAP2, NOMO3, NOMO1, DRC8, SLC4A1, TMEM106A, YPEL5, H2BC9, SGK3, PARD3B, GABRR2, IGSF1, NIPSNAP3A, PDPR,
TRIM55, SMUG1, FEZ2, INTS2, PHYH, UBASH3A, OR8B3, TMEM181, SLC44A5, SLC35G6, DCAF15, ZRANB2, METAP1, ESS2, FANCM, VWDE, DDX56, SPINT2, GID8, RAD23A, FFAR2, MRPL4, GTF2E2, FKBP3, NOPCHAP1,
CXCL1, RSPH10B2, PPT2, MIS18BP1, MT4, TSPAN19, PTGIS, OR52I1, DR1, TTC8, LRRIQ1, TUBAL3, SPANXB1, ABHD10, STRIT1, PALMD, GRAP2, S100G, RIPK2, INPP1, SPZ1, AHSP, TMOD3, ALLC, NBPF19,
COX4I1, CPLX2, PDHX, CCDC182, ZNF623, HMOX2, OR4D11, TNRC6A, CPHXL2, POU5F1B, EREG, WBP2NL, HNRNPH3, METTL5, SPATS1, TPRX2, H2AZ2, AOAH, SBDS, TAF2, OR5V1, ZBED11, CACNA1D, AHNAK, SELENOI,
CFAP97D1, PLAC8L1, MCF2, CALD1, MGAM2, OR5M3, CDC42EP1, ZNF843, GABPB2, PPP2R1A, ARAF, H1-4, DEFB112, OR4N5, CDC42BPA, MSANTD3, SLC22A25, KRTAP25-1, OR2A42, FCGR3B, LDHB, RNASEH2B, HEXB, SLC4A9, PCSK2,
PITPNC1, SOS1, PHYHIP, ZC3H11B, AKT1, FCGR1A, CFHR2, ATF7IP, SULT1B1, GLYATL1B, REELD1, MANEA, TENT2, LRRN4, PCNA, ITGA10, KANSL3, FER1L5, CCR3, CLCF1, GPRASP1, KCNS1, PRSS58, ZFP1, SMIM10L1,
MPP7, RNF7, F11R, GBA1, BMPER, CDKN2D, CUL9, HOXA3, IGSF6, RNF181, CHCHD1, OSTC, CPPED1, PCDHGB5, B3GALT5, CACFD1, TSPAN32, ZKSCAN8, TP53, GUCA1ANB-GUCA1A, CPLX4, B3GALT2, MOB2, IL2RG, OR5K3,
CASP10, BDKRB2, OR4A47, SEC14L4, ZFYVE26, SPDYE11, PKN2, ASCC1, ASB14, IFNA2, SPDYE17, SPDYE16, ABCA8, GCN1, HEXD, SPDYE12, F2RL1, MINK1, CYB5R5, CCAR2, INVS, GMNC, ERP44, COL4A6, ZNF217,
PDE11A, CNTN6, OR52N1, TEX11, RGS18, NFS1, DEFB105A, ROMO1, PAX4, KLRK1, GLS2, MINAR2, HLTF, KIAA0825, MAGOHB, RASSF8, EML6, PLA2G6, OR10C1, OCLN, ORC6, NCR3LG1, TXNIP, CFAP91, MPV17L2,
ETV5, COQ3, IDNK, CDR2, MYG1, FAM90A17, HESX1, APPL1, SLC39A8, MTERF4, DDR2, UGT1A7, HBQ1, SLC2A5, CLDN34, ASIC5, MFSD11, HBD, KCND2, DSG4, PLEKHA6, H1-7, RMP64, PXMP2, AGTR2,
TRIM63, C1QTNF9B, COL21A1, DEFB115, BBC3, NVL, PTPRQ, NPIPB11, SNU13, ZNF624, RPL11, HMGB4, TAS2R46, QTRT2, ITGBL1, EPHA3, NPAT, MPZL3, TYRP1, ERMP1, FIP1L1, ATM, TAS2R41, FAM227A, IL17D,
CBY1, ZMPSTE24, TICRR, ANTXRL, RORB, ST18, RBL2, PIMREG, NPY4R2, BRIP1, MBD3L4, OR2T27, C1QTNF9, PNLIPRP1, KPLCE, PCDHGA12, GABARAP, PYDC1, SLC9A9, ZNF224, RIDA, DEFB108B, CDR2L, AKIRIN2

Link: https://ncbi.nlm.nih.gov/gene/5460
